GO term: positive regulation of homotypic cell-cell adhesion
Species: Homo sapiens
Database: Gene Ontology annotations
Description: Any process that activates or increases the frequency, rate, or extent of homotypic cell-cell adhesion.
Identifier: GO:0034112
Parent terms: is a positive regulation of cell-cell adhesion; is a regulation of homotypic cell-cell adhesion
Regulates: positively regulates homotypic cell-cell adhesion
Child terms with annotated genes: positive regulation of platelet aggregation (12)
Aspect: biological process
Evidence codes: IDA direct assay; IGI genetic interaction; IMP mutant phenotype; ISS sequence or structural similarity

Genes annotated directly (7):
- PLAUR (plasminogen activator, urokinase receptor): involved in, IMP (occurs in vascular associated smooth muscle cell) PMID:21679692
- JAK1 (Janus kinase 1): involved in, IMP (occurs in vascular associated smooth muscle cell) PMID:21679692
- ANK3 (ankyrin 3): involved in, ISS
- PLPP3 (phospholipid phosphatase 3): involved in, IMP (part of endothelial cell) PMID:20123964
- CCL5 (C-C motif chemokine ligand 5): involved in, IDA PMID:10488085
- CTNNB1 (catenin beta 1): involved in, IGI with PLPP3 (part of endothelial cell) PMID:20123964
- TNFSF11 (TNF superfamily member 11): involved in, IDA PMID:9367155

Further genes annotated to more specific terms (12):
PDPN, CTSG, MFSD2B, HTR2A, IL6, MMRN1, EMILIN2, IL6ST, F11R, JAK2, GP6, IL6R
